Organism: Homo sapiens
Source: Harmonizome dataset Reactome Pathways 2024
Set type: pathway
Association: protein-pathway associations from curated pathways
Measurement: association by literature curation

Genes (93):
GABPB1, ATP5PD, ATP5MC2, PERM1, HCFC1, SIRT3, NCOA1, CHCHD3, ATP5F1A, GLUD1, POLG2, GLUD2, SIRT5, TBL1X, HELZ2, MTERF1, SSBP1, GABPA, NCOA6, TFAM, ATP5PB, SIRT4, MTX2, NRF1, TFB1M,
CRTC2, ATP5MC1, NR1D1, PPARGC1A, DNAJC11, ATP5MK, MAPK12, CREB1, PRKAG3, ATP5MG, CRTC3, HDAC3, TGS1, CHD9, ATF2, CAMK4, TMEM11, APOOL, MICOS10, POLRMT, PPARGC1B, ESRRA, IMMT, PRKAG1, SMARCD3,
SAMM50, ALAS1, ATP5MF, ATP5MJ, MED1, ATP5PO, PPARA, PRKAB2, IDH2, ATP5F1E, MAPK11, MICOS13, RXRA, CALM1, TWNK, TFB2M, PRKAA2, MEF2D, CARM1, PPRC1, MEF2C, MTX1, ATP5F1B, ATP5F1C, ATP5PF,
PRKAB1, TBL1XR1, NCOA2, CHCHD6, CYCS, ATP5ME, DMAC2L, CREBBP, CRTC1, ATP5MC3, SOD2, HSPA9, PRKAG2, ACSS2, NCOR1, APOO, ATP5F1D, MAPK14

Gene set: Mitochondrial biogenesis
Link: https://reactome.org/PathwayBrowser/#/R-HSA-1592230
